Organism: Homo sapiens
Source: DSigDB
Evidence: approved drug, PubChem bioassay activity

Targets (4):
- ABCB1 (ATP binding cassette subfamily B member 1)
- DRD1 (dopamine receptor D1)
- MAP3K3 (mitogen-activated protein kinase kinase kinase 3)
- SLC5A7 (solute carrier family 5 member 7)

Compound: norfloxacin
